microRNA set: DDX6
Species: Homo sapiens
Database: miEAA, miRTarBase mature

microRNAs (116):
hsa-miR-92a-3p, hsa-miR-4540, hsa-miR-124-3p, hsa-miR-7111-5p, hsa-miR-4520-3p, hsa-miR-4428, hsa-miR-5584-3p, hsa-miR-4653-3p, hsa-miR-6501-3p, hsa-miR-301b-3p, hsa-miR-3124-3p, hsa-miR-128-3p, hsa-miR-215-5p, hsa-miR-1912-3p, hsa-miR-28-3p, hsa-miR-1-3p, hsa-miR-554, hsa-miR-625-5p, hsa-miR-759, hsa-miR-3688-5p, hsa-miR-6878-5p, hsa-miR-337-3p, hsa-miR-505-3p, hsa-miR-4272, hsa-miR-187-5p,
hsa-miR-548f-3p, hsa-miR-4302, hsa-miR-484, hsa-miR-548o-3p, hsa-miR-130a-3p, hsa-miR-646, hsa-miR-29c-3p, hsa-miR-4665-5p, hsa-miR-877-3p, hsa-miR-6134, hsa-miR-190a-3p, hsa-miR-1323, hsa-miR-6870-5p, hsa-miR-202-5p, hsa-miR-2909, hsa-miR-885-3p, hsa-miR-5011-5p, hsa-miR-4477b, hsa-miR-644a, hsa-miR-6882-3p, hsa-miR-152-3p, hsa-miR-2053, hsa-miR-558, hsa-miR-143-3p, hsa-miR-5698,
hsa-miR-29b-3p, hsa-miR-548e-3p, hsa-miR-5010-5p, hsa-miR-1296-5p, hsa-miR-545-3p, hsa-miR-301a-3p, hsa-miR-4277, hsa-miR-4723-5p, hsa-miR-331-3p, hsa-miR-4524a-3p, hsa-miR-6891-5p, hsa-miR-6838-3p, hsa-miR-548v, hsa-miR-4638-3p, hsa-miR-139-5p, hsa-miR-3158-3p, hsa-miR-335-5p, hsa-miR-1248, hsa-miR-148a-3p, hsa-miR-3173-3p, hsa-miR-548a-3p, hsa-miR-3924, hsa-miR-548m, hsa-miR-4447, hsa-miR-425-5p,
hsa-miR-29a-3p, hsa-miR-16-5p, hsa-miR-218-5p, hsa-miR-145-5p, hsa-miR-216a-3p, hsa-miR-4311, hsa-miR-3654, hsa-miR-148b-3p, hsa-miR-1277-5p, hsa-miR-4446-3p, hsa-miR-548ar-3p, hsa-miR-3666, hsa-miR-3175, hsa-miR-221-3p, hsa-miR-454-3p, hsa-miR-6868-3p, hsa-miR-6074, hsa-miR-26b-5p, hsa-miR-4472, hsa-miR-1295b-5p, hsa-miR-19a-3p, hsa-miR-548az-3p, hsa-miR-587, hsa-miR-130b-3p, hsa-miR-5089-3p,
hsa-miR-302c-5p, hsa-miR-6834-3p, hsa-miR-5088-5p, hsa-miR-891a-3p, hsa-miR-1237-3p, hsa-miR-582-5p, hsa-miR-192-5p, hsa-miR-92a-2-5p, hsa-miR-1275, hsa-miR-3613-3p, hsa-miR-222-3p, hsa-miR-3681-3p, hsa-miR-19b-3p, hsa-miR-4525, hsa-miR-4295, hsa-miR-22-3p
